GO term: maintenance of mitotic sister chromatid cohesion
Species: Gallus gallus
Database: Gene Ontology annotations
Description: The process in which the association between sister chromatids of a replicated chromosome is maintained as chromosomes condense, attach to the spindle in a bipolar orientation, and congress to the metaphase plate during a mitotic cell cycle.
Identifier: GO:0034088
Parent terms: is a maintenance of sister chromatid cohesion; part of mitotic sister chromatid cohesion
Aspect: biological process
Evidence codes: IBA biological aspect of ancestor; IEA electronic annotation

Genes annotated directly (2):
- MAU2 (MAU2 sister chromatid cohesion factor): involved in, IBA; IEA
- RB1 (RB transcriptional corepressor 1): involved in, IEA
